Organism: Homo sapiens
Source: ChEA3, GTEx co-expression library
Content: the 300 genes whose expression follows the factor's most closely across GTEx samples

Co-expressed genes (300):
MOB3A LBR VASP SNX11 TRIM21 NMI PFN1 HACD4 NDE1 TASL GLIPR2 B9D2 NCF1C LAT2 ICAM3 LINC00528 PTAFR MXD3 ZSWIM8-AS1 TLR6 OR2B6 PIK3CD-AS1 CAP1 NCF1 LINC00954
ARID3A FADD AIM2 ARL11 C16orf54 USP10 NCF1B MYD88 BATF TRIM34 LINC01410 VIM-AS1 CEACAM4 ZNF230 RNASEL SOWAHD ASB16-AS1 ARHGDIB GPR132 CD53 USB1 ASB7 MEF2B CIDEB SKAP2
NFAM1 PIK3CD IL10RB DPEP2 DOK1 GEMIN7-AS1 CORO1A MX2 MSRB1 S1PR4 TIPE2 SIRPB2 GAPT PPM1M NLRP12 GRB2 IMPDH1 CARD8-AS1 HCG27 SCLT1 TLR1 DOK3 GPR141 RINL H3-3A
PEAK3 MOB1A RASGRP4 BTK C3orf62 PTPN6 IRF2 RAC2 TREML2 ZSWIM3 SLC12A9 FRAT1 SNX20 CAPZB TNFRSF10C PIK3CG ZSCAN16 MSL3 SWSAP1 NCF4-AS1 NCF2 P2RY13 CHFR PFKFB4 ZDHHC18
LMNB1 PIGB TIRAP SHKBP1 GRK6 NBN ARPC4 H2BC12 LINC01841 CYSLTR1 RGS10 NME8 RAB27A ZNF701 CYBC1 RIN3 CLEC4E C19orf38 CDC123 ARHGAP30 ISY1 FRAT2 HAUS4 AP5B1 LYN
RALB SP110 LILRA2 LINC01271 SASH3 SELPLG FUT7 NLRC4 ADAM8 RGS19 LCP1 TLR8 VSIR AOAH-IT1 ST3GAL2 LAPTM5 TLR5 GPR65 RARA-AS1 TSPOAP1-AS1 ZNF746 ABTB1 EVI2B APOBEC3A SMAP2
REM2 POLA2 RPS6KA1 MAPK14 PTPN22 ZNF490 PELATON LINC02285 TSEN34 IGSF6 RAB8A CYB5R4 CRLF3 GPSM3 ST20 RNASET2 FPR1 CKLF TLR9 SECTM1 ALPK1 CSF2RB ARPC1B GMFG RGS2
QTGAL LINC01506 ZNF467 CPPED1 LILRB3 GNAT2 LINC00243 ALOX12-AS1 HCLS1 TBXAS1 CEACAM21 TNFRSF9 C5AR2 VAV1 CSF3R GMIP MNDA SELL PLXNC1 ZNF319 ARPC5 PYCARD DHRS13 SENCR BIN2
IFITM2 PPP1R3D C6orf47 AGTRAP H2AC11 CSF2RA ANKRD44 CLP1 CXCR2 CFP MYCBP ATP6V0E1 RNASE6 WAS CLEC4A COTL1 CATIP-AS1 PSMB9 NFE4 STK4 JAML LIMD2 MAK FCGR2A LINC01270
SIRPB1 LINC01547 CGAS NAIF1 CDA IRAG2 IL18RAP WRAP73 APOBEC3B NCF4 HLA-G FPR2 RAB35 MED18 NCKAP1L FGR FGD3 AQP9 PPM1N PLBD1 ST8SIA4 MED22 TYROBP XPO6 CLRN1-AS1
LRP10 SPATA1 MYO1F ZNF93 CNTNAP3 RHOG S100Z LILRA6 LINC00937 TPK1 HCK KCNE3 CDC42SE1 ADGRE3 TALDO1 APBB1IP ZNF780A SRGN ZNF557 LINC00877 ADAM19 CHST15 KLLN CYTH4 ARPC3
POLD3 LHX4 FLOT2 TMEM71 GCA LILRA5 NUMB RAVER1 CLIC1 IL17RA ADGRE2 NUDT5 MMP25 PSMB8-AS1 NHSL2 IGFLR1 NFE2 FNBP1 UBR5-DT SPI1 SIGLEC9 GIMAP2 ALOX5 SLC22A4 SLC31A2

Transcription factor: ISL2 (ISL LIM homeobox 2)
